# Myf5 (myogenic factor 5) (part 1 of 3)

Organism: Mus musculus
Source: UniBind robust binding sites
Method: ChIP-seq peaks with a well-placed motif match, within 1000 bases of a transcription start site; from most of the collection's experiments

Genes with a site, most supported first (6904):
Lincmd1, Mir206, Gm28501, ENSMUSG00000094131, ENSMUSG00000090708, Lims1, ENSMUSG00000112430, Gm26347, Myh1, ENSMUSG00000085479, Erln, Gm48653, Angpt1, A930003A15Rik, ENSMUSG00000099233, Gm49598, Grep1, Myof, Nebl, Gatm, ENSMUSG00000102322, ENSMUSG00000085027, Ptprd, Akap9, Gm43594,
Gm43483, Hmgb1, ENSMUSG00000104254, Chn2, Mamstr, ENSMUSG00000110357, Gm16178, Mir5618, ENSMUSG00000077614, Mir7650, ENSMUSG00000095892, ENSMUSG00000106208, Gm37144, Mrpl15, Gm17100, Gm16041, Atp6v1h, ENSMUSG00000102706, Pcmtd1, ENSMUSG00000097797, Sntg1, Gm29520, Vcpip1, Gm39590, Gm15818,
Cspp1, Gm15603, Cpa6, Prex2, Gm24173, Sulf1, Gm37409, Gm38223, Gm23169, Gm38120, Tram1, Lactb2, Eya1, Ube2w, Gm38342, Eloc, D030040B21Rik, Ly96, Efhc1, Tmem14a, ENSMUSG00000101227, ENSMUSG00000102766, Mir30a, ENSMUSG00000102495, Ptp4a1,
Prim2, 1700001G17Rik, Gm38173, Zfp451, Dst, Imp4, Vma22, Arhgef4, Smim39, Fam168b, Plekhb2, 1110002O04Rik, Gm8022, Gm38049, Hs6st1, Uggt1, Arid5a, Lman2l, Cnnm3, Gm38033, Ankrd23, Gm42417, Ankrd39, Sema4c, ENSMUSG00000087589,
Unc50, Coa5, ENSMUSG00000102650, Gm37309, Tbc1d8, Cnot11, Map4k4, Tmem182, Mrps9, ENSMUSG00000041878, Tgfbrap1, AI597479, Fhl2, Mettl21e, Col5a2, Gm28906, Gm18303, Gm28151, Slc39a10, Tmeff2, Gm28320, 9330175M20Rik, Myo1b, Gls, Gm5975,
Akap19, Asnsd1, Gm28551, Asdurf, Stk17b, Gm37863, Coq10b, ENSMUSG00000103030, Mob4, Mars2, Plcl1, ENSMUSG00000101129, 1700066M21Rik, 4930558J18Rik, Kctd18, Nif3l1, Cflar, Stradb, Trak2, Tmem237, ENSMUSG00000097573, Mpp4, Cdk15, Gm973, Gm28411,
Cyp20a1, Raph1, Cd28, ENSMUSG00000085965, Gm37198, Pard3b, Nrp2, Snora41, Gm26457, ENSMUSG00000105060, Platr12, 1700039I01Rik, Creb1, ENSMUSG00000102140, Idh1, Gm28923, Map2, Rpe, Gm15826, Lancl1, Gm37769, Ikzf2, Vwc2l, Fn1, Apol7d,
ENSMUSG00000099707, ENSMUSG00000093843, Xrcc5, Smarcal1, Rpl37a, Igfbp5, Tns1, Rufy4, Gm29358, Pnkd, Catip, Zfp142, Bcs1l, ENSMUSG00000093155, Rnf25, Stk36, Prkag3, Cnppd1, Retreg2, Zfand2b, Abcb6, Tuba4a, Gm28294, Dnpep, Des,
Speg, Asic4, Obsl1, Inha, Slc4a3, ENSMUSG00000099364, Acsl3, Utp14b, Kcne4, 2310015K22Rik, Ccdc195, Gm38062, Rhbdd1, Gm37738, Trip12, Fbxo36, Cab39, Spata3, Htr2b, Ptma, Nppc, Gm37447, Chrnd, Chrng, Eif4e2,
Gigyf2, Neu2, Sag, Gm19582, ENSMUSG00000103996, Gm38365, Gm29538, Arl4c, Gm38277, Gm28721, ENSMUSG00000098368, ENSMUSG00000101997, Gm36970, ENSMUSG00000103978, Rab17, Lrrfip1, Ramp1, Ube2f, Scly, Espnl, Gm17090, Ilkap, Hes6, Per2, Gm28382,
Gm29101, Or6b3, Otos, Gm29482, Mterf4, Gm28535, Pask, Ppp1r7, Ano7, Hdlbp, Septin2, Sept2, Farp2, Gm28536, Thap4, Ing5, Gal3st2, Macir, Gm53038, Pam, B230216N24Rik, Gm28404, Tnfrsf11a, Gm37779, ENSMUSG00000089206,
Phlpp1, Gm20753, ENSMUSG00000100247, Rnu4atac, ENSMUSG00000107722, Gm28466, Tfcp2l1, ENSMUSG00000101179, Ralb, Ptpn4, ENSMUSG00000101224, Tmem177, Dbi, 3110009E18Rik, Steap3, Gm29345, Insig2, Gm37174, Actr3, Slc35f5, Nckap5, Gm37510, Ccnt2, 2900009J06Rik, Rab3gap1,
Mcm6, Dars1, Cd55, ENSMUSG00000085526, Pfkfb2, Gm29427, Yod1, Mapkapk2, Rassf5, Ikbke, Gm37954, Rab7b, Slc41a1, Slc45a3, Tmcc2, Dstyk, ENSMUSG00000101102, Gm26616, Plekha6, Gm37368, Gm28441, Btg2, Gm38140, Mybph, Ppfia4,
Tmem183a, Adipor1, Klhl12, Gm37935, Rabif, ENSMUSG00000096712, Ppp1r12b, Ube2t, Lgr6, Ptprv, Arl8a, Gm26642, Rnpep, Timm17a, Lmod1, Shisa4, Ipo9, Csrp1, Phlda3, Tnnt2, Tmem9, Cacna1s, Ascl5, Gm37759, Zfp281,
Platr23, ENSMUSG00000097113, Gm37293, Gm4258, ENSMUSG00000102277, Dennd1b, Gm37045, Aspm, B3galt2, Cdc73, Glrx2, Rgs2, Ptgs2, Ptgs2os, ENSMUSG00000096851, Edem3, Gm15479, Nmnat2, Gm38009, Dhx9, Rgs8, C230024C17Rik, Rnasel, Glul, Teddm2,
Mir8114, A830008E24Rik, Gm29282, Ier5, Gm37622, Xpr1, Gm5532, ENSMUSG00000102837, Tor1aip1, Tor1aip2, ENSMUSG00000102372, Soat1, Abl2, Sec16b, Gm37115, Gm37212, Gm37052, Gas5, Gm26224, Gm22357, Snord78, Gm22489, Gm23212, Gm37634, Tnfsf4,
Dnm3, Fmo1, ENSMUSG00000092188, Gm37644, Gm24940, Scyl3, Ccdc181, Gm32391, Dpt, Sft2d2, Mpc2, Dcaf6, Gm16565, ENSMUSG00000088618, Pou2f1, Gm26665, Gm7626, Styxl2, Gm37982, Uck2, ENSMUSG00000102909, Mir6347, Mgst3, Rxrg, Gm37586,
3110045C21Rik, Ddr2, Gm6345, Atf6, Adamts4, Ppox, Usp21, Ufc1, Pfdn2, Nit1, Usf1, Alyref2, ENSMUSG00000091993, ENSMUSG00000094668, Atp1a2, Igsf8, Pigm, 4933439K11Rik, Dusp23, Crp, Apcs, Ifi204, Ifi203, Spta1, Gm36992,
Gm38104, Sdccag8, Cep170, Gm15423, Gm37706, Zbtb18, ENSMUSG00000101746, Desi2, Kif26b, Cdc42bpa, Itpkb, Sde2, Lefty2, Cnih4, Lbr, Srp9, Fbxo28, ENSMUSG00000102234, Gm37542, Disp1, Aida, Brox, Gm38108, Gm23349, Mtarc2,
Eprs1, ENSMUSG00000097261, Gm37896, Rps6kc1, Flvcr1, D730003I15Rik, Pacc1, Gm10516, Gm37055, ENSMUSG00000100872, Sertad4, Gm15867, Utp25, A130010J15Rik, Gm37650, 4930503O07Rik, A330023F24Rik, Gm16897, Cr1l, Ulbp3, Gm3318, Ppp1r14c, Mthfd1l, Akap12, Zbtb2,
Gm21781, Esr1, Fbxo5, Mtrf1l, Cnksr3, Ulbp1, Pcmt1, Ppil4, Ginm1, Ust, ENSMUSG00000111165, Gm48728, Gm48749, Gm48748, Gm6150, Stxbp5, ENSMUSG00000112146, ENSMUSG00000097007, B230208H11Rik, Stx11, Gm24343, Gm48844, Adgrg6, ENSMUSG00000111888, Gm40604,
Cited2, Txlnb, Gm20655, Abracl, Reps1, Ccdc28a, ENSMUSG00000096977, Nhsl1, Gm18942, Tnfaip3, Gm48563, Ifngr1, Pde7b, Ahi1, Hbs1l, Gm29323, Mir7663, LOC139637970, Gm47843, Stx7, Gm15271, ENSMUSG00000087400, Enpp3, ENSMUSG00000089048, Epb41l2,
ENSMUSG00000112803, Gm9767, Tmem200a, ENSMUSG00000111950, Arhgap18, Lama2, Ptprk, Gm54624, 9330159F19Rik, Rspo3, Gm48159, ENSMUSG00000088600, Ncoa7, Zup1, Rwdd1, Gm48045, Gm26564, Tspyl4, Frk, Hs3st5, Gm31378, Fyn, Traf3ip2os1, Slc60a2b, ENSMUSG00000097890,
Mfsd4b3-ps, Slc60a2a, Gtf3c6, ENSMUSG00000065870, Snord3a, ENSMUSG00000089186, Wasf1, Cdc40, Fig4, Gm47473, Zbtb24, ENSMUSG00000085666, Snx3, Ostm1, Sec63, Gm48671, Pdss2, Mtres1, Rtn4ip1, Prdm1, Gm48061, Gm5950, Gm47392, Hace1, Ascc3,
Rps19-ps10, Cep85l, Gm47641, Asf1a, Mcm9, Tbc1d32, Gm36595, Hsf2, 4930467K11Rik, ENSMUSG00000055958, Gm23223, Micu1, Gm17148, Ddit4, Chst3, Psap, Vsir, Gm17455, Slc29a3, Sgpl1, Rpl27a-ps1, Pald1, Gm48086, Lrrc20, D830039M14Rik,
ENSMUSG00000112710, Ppa1, Tysnd1, Aifm2, Srgn, Ddx21, Gm47257, Ddx50, ENSMUSG00000112378, Ccar1, Gm16143, Mypn, Sirt1, Jmjd1c, Nrbf2, Gm49454, Ado, Zfp365, Rtkn2, Arid5b, Gm47078, Rhobtb1, A930033H14Rik, Cdk1, Ank3,
ENSMUSG00000112566, Bicc1, Ube2d1, Bcr, Gm48158, Ggt5, Cabin1, Ddt, Gstt3, Gm20441, Smarcb1, Mmp11, Chchd10, Gm16220, Zfp280b, Slc5a4a, Gm16240, Slc19a1, ENSMUSG00000112612, Pttg1ip, Krtap10-33, Krtap10-28, ENSMUSG00000112864, Krtap10-30, Krtap10-21,
Krtap10-26, Krtap10-25, Krtap10-29, Krtap10-34, Krtap10-27, Krtap10-20, Krtap10-4, Krtap10-10, Krtap10-35, Krtap10-31, Krtap10-24, Gm22871, Gm22394, Gatd3a, Trappc10, Agpat3, Gm47992, Rrp1, ENSMUSG00000112842, C2cd4c, Cdc34, Gzmm, Bsg, Palm, Ptbp1,
E130317F20Rik, Cfd, Kiss1r, R3hdm4, Tmem259, Abca7, Sbno2, Atp5f1d, Midn, Ndufs7, Gamt, 2310011J03Rik, Tcf3, Klf16, Adat3, Scamp4, Csnk1g2, Mknk2, Jsrp1, Gadd45b, ENSMUSG00000083808, Slc39a3, Sgta, Thop1, Creb3l3,
Mir5615-2, Mir5615-1, Snord37, Atcay, Tbxa2r, Mfsd12, Fzr1, Gm16104, Mir1191b, Nfic, Ncln, Gna11, Tle5, Tle2, Gm15917, BC025920, Gm10778, AU041133, ENSMUSG00000112110, Glt8d2, Hcfc2, Txnrd1, Chst11, ENSMUSG00000090200, 1500009L16Rik,
ENSMUSG00000111699, Polr3b, ENSMUSG00000097309, Cry1, Abtb3, ENSMUSG00000112613, Gm15990, Gm19989, Gm18876, 1810014B01Rik, Gm16271, Gm48195, Igf1, Dram1, Gnptab, Mybpc1, ENSMUSG00000112428, Gm48144, Arl1, Gm4925, Utp20, Gas2l3, Scyl2, 1500026H17Rik, Gm47591,
Slc25a3, 4930534H03Rik, Nedd1, Gm49783, Mir7688, Lta4h, Gm48126, Fgd6, Vezt, Gm49628, Nr2c1, Gm16155, Tmcc3, Mir7211, Plxnc1, Gm29684, Gm48874, Cradd, 2310039L15Rik, Mrpl42, ENSMUSG00000112439, Gm33377, Eea1, ENSMUSG00000112316, Gm48427,
Gm33782, Btg1, Mir3966, Atp2b1, Poc1b, Galnt4, Gm48768, Gm34574, Gm34921, Kitl, ENSMUSG00000112069, Cep290, Tmtc3, Myf5, Nav3, Gm23698, Zdhhc17, Osbpl8, Gm17849, Nap1l1, Tph2, Thap2, Zfc3h1, Ptprb, Cnot2,
Gm31593, D630029K05Rik, Best3, Cct2, Mdm2, Nup107, Rap1b, Gm37852, Saxo6, Dyrk2, Gm47480, Grip1, Tmbim4, Llph, Gm48115, Gm38141, 9230105E05Rik, ENSMUSG00000112716, Lemd3, Wif1, Gns, Gm35696, Tbk1, Kics2, Avpr1a,
Ppm1h, Mir8104, Gm47582, Mon2, Usp15, ENSMUSG00000099088, Gm4129, Gm47801, Atp23, Gm30539, Ctdsp2, Avil, Tsfm, Cdk4, Stac3, Shmt2, ENSMUSG00000086499, Stat6, Gm16229, Naca, Ptges3, Atp5f1b, ENSMUSG00000111947, Rbms2, Spryd4,
Stat2, Cnpy2, Cs, Coq10a, Nabp2, Esyt1, Gm29585, Rpl41, Pa2g4, Erbb3, Suox, Rab5b, Cdk2, Dgka, Mmp19, Dnajc14, Ormdl2, Sarnp, Gdf11, Cd63, Rdh5, Itga7, Pisd-ps1, Patz1, Limk2,
Rnf185, 8430429K09Rik, Smtn, Slc35e4, Tcn2, Rnf215, Sf3a1, Ccdc157, Tbc1d10a, Ascc2, Ap1b1, Gas2l1, Ewsr1, Rhbdd3, Gm25142, Znrf3, Xbp1, Mrps24, Urgcp, Pgam2, Aebp1, Gck, Ykt6, Tmed4, H2az2,
ENSMUSG00000086839, Purb, Ccm2, Gm11990, Vwc2, Pno1, Dnaaf10, ENSMUSG00000103828, Actr2, Rab1a, Cep68, Slc1a4, Sertad2, Aftph, Ugp2, Gm12043, ENSMUSG00000077621, B3gnt2, Usp34, Ahsa2, 1700030C12Rik, Gm47279, Sanbr, Papolg, ENSMUSG00000084769,
Ppp4r3b, Ccdc88a, Rtn4, Eml6, Sptbn1, Gm8098, Acyp2, ENSMUSG00000087474, Asb3, Erlec1, Chac2, Stc2, ENSMUSG00000085772, Nsg2, Snrnp25, Rhbdf1, Ubtd2, Stk10, Fbxw11, ENSMUSG00000073052, Pank3, Wwc1, C1qtnf2, Ttc1, Gm12153,
ENSMUSG00000092889, Ublcp1, Mir8100, Nipal4, Cyfip2, Trim7, Cdk2ap1rt, Irgm1, Ifi47, ENSMUSG00000082116, Or2v2, Mgat1, Gm12189, ENSMUSG00000092894, Mapk9, Tbc1d9b, Mrnip, Mgat4b, Rufy1, Zfp354b, Hnrnpab, Rmnd5b, Sar1b, Xtbd1, Vdac1,
9530068E07Rik, Uqcrq, ENSMUSG00000085718, Rad50, Il5, Mir7671, Irf1, Carinh, Slc22a5, Fnip1, Cdc42se2, Tnip1, Gm2a, Slc36a1, Sparc, Sap30l, ENSMUSG00000083657, Gm12249, Faxdc2, Cnot8, Zfp692, Sh3bp5l, Zfp672, Gm12258, 2810021J22Rik,
Zfp39, ENSMUSG00000086063, Rnf187, Snap47, Jmjd4, Or2b11, Mprip, Nt5m, Med9, Med9os, Rai1, Gid4, Atpaf2, Drg2, Flii, Mief2, Mir5100, Shmt1, Dhrs7b, Natd1, Mapk7, B9d1, ENSMUSG00000060808, Akap10, Specc1,
Adora2b, Ncor1, Pigl, Cenpv, Snord49b, Snord49a, ENSMUSG00000077457, 2410006H16Rik, ENSMUSG00000085762, Lrrc75a, Mmgt2, ENSMUSG00000086674, Trim16, ENSMUSG00000086677, Pmp22, ENSMUSG00000085532, Arhgap44, Myh3, ENSMUSG00000087058, Gas7, Stx8, Cfap52, Mir6406, Gm12305, Myh10,
Slc25a35, Pfas, Borcs6, ENSMUSG00000072809, Vamp2, 9130213A22Rik, Alox12b, Cyb5d1, Naa38, Tnfsf13, Chrnb1, Nlgn2, Tmem256, Kctd11, 2810408A11Rik, Slc2a4, Acadvl, Slc16a11, Bcl6b, Arrb2, Med11, Pld2, ENSMUSG00000072768, Gm12319, Eno3,
Gm12320, Zfp3, Scimp, Rabep1, ENSMUSG00000093858, Dhx33, Derl2, Xaf1, Ube2g1, ENSMUSG00000105756, Camkk1, 4732414G09Rik, P2rx5, Ctns, Shpk, Aspa, Tsr1, Sgsm2, Dph1, Rpa1, Smyd4, Prpf8, Mir3971, Pitpna, Ywhae,
ENSMUSG00000087059, Nxn, Abr, Tmigd1, ENSMUSG00000102038, Gm45027, Ssh2, Coro6, Git1, Myo18a, Dhrs13, Dhrs13os, Eral1, Tlcd1, Mir7653, Rab34, Aldoc, Unc119, Foxn1, Slc46a1, Nlk, Ccnq, Lyrm9, Nos2, Ksr1,
ENSMUSG00000070354, Evi2a, ENSMUSG00000084969, Utp6, Adap2os, Rnf135, Rhot1, C030013C21Rik, ENSMUSG00000109297, Ccl8, Rffl, Rad51d, Nle1, Unc45b, Ap2b1, Gm11429, Heatr6, Ggnbp2, Znhit3, Bcas3, Tbx4, Med13, Tubd1, Rps6kb1, Gdpd1,
Gm11479, Smg8, Ska2, Prr11, Trim37, Gm11491, Rad51c, Tex14, ENSMUSG00000098943, ENSMUSG00000105025, ENSMUSG00000099291, ENSMUSG00000104856, ENSMUSG00000098925, ENSMUSG00000105115, Septin4, Mtmr4, Supt4a, Mks1, Dynll2, Vezf1, ENSMUSG00000018378, Mrps23, ENSMUSG00000108634, Trim25, Dgke,
Mmd, Tom1l1, Utp18, Mbtd1, Nme2, Nme1, Nme1-nme2, B230206L02Rik, Cacna1g, Rsad1, Lrrc59, ENSMUSG00000089404, Sgca, Pdk2, Tac4, Fam117a, Gm11521, Spop, Igf2bp1, Gm29202, Gm37179, Atp5mc1, Mir10a, Hoxb3, ENSMUSG00000075589,
Gm11537, Snx11, Nfe2l1, Sp2, Gm11532, Kpnb1, Npepps, Gm11592, Mrpl45, Socs7, Arhgap23, Pcgf2, Pip4k2b, Mir8102, Cwc25, Lasp1, Arl5c, Rpl19, ENSMUSG00000089223, Mien1, Gm12352, Ormdl3, Psmd3, ENSMUSG00000085955, Casc3,
Cdc6, Rara, Top2a, Krt10, Gm11940, Krtap1-5, Krtap1-4, Krtap1-3, Krtap9-3, Krtap4-1, Krtap4-2, Krtap4-7, Krtap4-25, Krtap4-6, Gm14190, Gm52961, Gm52962, Gm14186, Gm14193, Gm14180, Krtap4-22, Krtap4-8, Krtap4-9, Krtap4-23, Krtap4-20,
Krtap4-13, Krtap4-26, Krtap4-27, Krtap4-16, Krtap9-21, Krtap9-20, Krtap9-1, Krtap9-22, Gm11561, Gm11553, Krtap16-1, Jup, Klhl11, Acly, Dnajc7, Nkiras2, Ghdc, Stat5b, Stat3, Naglu, Coasy, Mlx, Psmc3ip, Plekhh3, Ramp2,
Becn1, Gm11618, Rundc1, Gm27029, Ptges3l, Ifi35, Vat1, Rnd2, Nbr1, Etv4, 4930417O22Rik, Dusp3, Cfap97d1, Asb16, Tmub2, Ubtf, Bloodlinc, Slc25a39, Fam171a2, ENSMUSG00000092641, Gm11636, ENSMUSG00000086283, Spata32, Map3k14, Plekhm1,
Mapt, Kansl1, Myl4, Itgb3, Map3k3, Limd2, Prr29, Pecam1, Milr1, Gm11715, Nol11, Cacng1, E030025P04Rik, Amz2, Wipi1, Prkar1a, Abca5, ENSMUSG00000085985, Kcnj2, Sox9, ENSMUSG00000078251, Slc39a11, Mtnap1, Vcf1, Ttyh2,
Btbd17, Cd300a, Cd300lb, Cd300c, Nherf1, Nat9, Slc38a12, Hid1, Cdr2l, Jpt1, Sumo2, Nup85, Mif4gd, Slc25a19, Grb2, Tmem94, Caskin2, Tsen54, Llgl2, Smim5, Galk1, H3f3b, Wbp2, Fbf1, Srp68,
Zacn-ps, Ube2o, Rhbdf2, St6galnac2, Mxra7, Mfsd11, Srsf2, Snhg20, ENSMUSG00000088529, Mir6516, Septin9, Gm11734, 6030468B19Rik, Syngr2, Gm20708, Birc5, Socs3, Pgs1, Usp36, Cep295nl, Lgals3bp, Cbx2, Cbx8, Cbx4, Gm11752,
Gaa, Eif4a3, Sgsh, Slc26a11, Chmp6, Baiap2, Gm11767, Aatk, Tepsin, Ndufaf8, Gm11770, Hgs, Arl16, ENSMUSG00000086929, Mcrip1, Arhgdia, ENSMUSG00000102881, Pycr1, Myadml2, Myadml2os, ENSMUSG00000053613, Gps1, Rfng, Gm11773, Ccdc57,
Gm28192, Csnk1d, Ogfod3, Hexd, Narf, Foxk2, Fn3krp, Fn3k, Metrnl, Gm29513, Asxl2, 1110002L01Rik, Ncoa1, Gm31938, ENSMUSG00000075833, Ubxn2a, Atad2b, 5033421B08Rik, Gm47391, Ttc32, ENSMUSG00000103287, Rad51ap2, ENSMUSG00000097627, Ddx1, Nbas,
Gm4804, Gm48558, Lpin1, Gm36495, Slc66a3, Odc1, Gm22748, ENSMUSG00000118655, Adam17, Gm49586, Rrm2, ENSMUSG00000113745, ENSMUSG00000113669, Gm47713, Rsad2, Cmpk2, Rnaseh1, Adi1, Eipr1, Pxdn, Tmem18, Dld, Cbll1, Hbp1, Hdac9,
Ahr, Gm48236, Dgkb, Etv1, Gm34809, Arl4a, Arl4aos, Lsmem1, Dock4, Zfp277, ENSMUSG00000114166, Lrrn3, Pnpla8, Gm47096, Nrcam, Stxbp6, Nova1, Prkd1, Hectd1, Dtd2, Gm47431, Arhgap5, ENSMUSG00000064663, 1700031P21Rik, Eapp,
Ppp2r3c, Prorp, Nfkbia, ENSMUSG00000112348, Brms1l, Clec14a, Gm527, Klhl28, Togaram1, Prpf39, Fkbp3, Gm47490, 9330151L19Rik, Gm49383, Arf6, ENSMUSG00000052673, Vcpkmt, ENSMUSG00000020992, Atl1, Map4k5, Gm3086, Gm19221, ENSMUSG00000089153, ENSMUSG00000113302, Frmd6,
ENSMUSG00000113900, Arid4a, 3110056K07Rik, Gpr135, Pcnx4, Ppm1a, Trmt5, Slc38a6, D830013O20Rik, Gm33929, Gm8075, Dbpht2, Gm39473, Rhoj, Wdr89, Sgpp1, Mthfd1, Zbtb1, AI463170, Fntb, Churc1, Fut8, Gphn, Gm48226, Garin2,
Atp6v1d, Eif2s1, Tmem229b, Gm5654, Gm47752, Dcaf5, Exd2, ENSMUSG00000112701, Erh, Slc39a9, Gm26796, Ttc9, Gm47748, Acot2, Acot4, Dnal1, ENSMUSG00000113776, ENSMUSG00000113052, Ptgr2, Entpd5, Aldh6a1, Lin52, Isca2, Npc2, Fcf1,
Arel1, Ylpm1, Prox2, Acyp1, Zc2hc1c, Tmed10, Gm47819, ENSMUSG00000113940, Gm47901, Ttll5, Erg28, Tgfb3, Gm48008, Esrrb, Cipc, Gm15745, Gstz1, Adck1, Gm5655, 4930473H19Rik, Ston2, Gm18504, Gm48015, Ptpn21, Zc3h14,
Eml5, Foxn3, Gm26839, Efcab11, Tdp1, Kcnk13, Gm10433, Gm10432, Gm48585, ENSMUSG00000113817, Fbln5, Trip11, ENSMUSG00000093579, Itpk1, Asb2, Ddx24, Ifi27, Ifi27l2a, Serpina6, Serpina3f, Syne3, Gm47648, Gm47650, Cyp46a1, Slc25a29,
ENSMUSG00000113478, Begain, Gm34081, ENSMUSG00000097451, ENSMUSG00000098466, Mir667, Ppp2r5c, ENSMUSG00000113361, Gm17111, Wdr20, Mok, 4921507G05Rik, Gm26912, Tecpr2, Cinp, Gm48405, Ankrd9, Cdc42bpb, ENSMUSG00000097081, Eif5, Gm48286, Ckb, Gm15996, Klc1, ENSMUSG00000113088,
Aspg, Inf2, Adss1, Akt1, ENSMUSG00000103898, Mir6940, ENSMUSG00000113830, Nudt14, ENSMUSG00000097476, Brf1, 9230104M06Rik, Pacs2, Crip2, Crip1, Tedc1, Ncapg2, D430020J02Rik, Sp4, Macc1, Asb13, ENSMUSG00000113259, Gm35413, Klf6, Gm47514, ENSMUSG00000114195,
Pitrm1, Pfkp, Wdr37, Rpl10a-ps2, Larp4b, Gm48887, Gm48890, Gm48871, Zmynd11, Lgals8, Edaradd, ENSMUSG00000065158, Gm18262, Gm18259, Lyst, Gng4, Tbce, Ggps1, Arid4b, Gm48408, Inhba, Trgv7, Stard3nl, Gm42683, Trim27,
ENSMUSG00000082396, H2ac15, H2bc15, ENSMUSG00000105580, Zfp184, Gm11280, Gm48356, Abt1, C230035I16Rik, ENSMUSG00000104750, H3c7, H2bc4, H2ac6, H4c3, H3c3, H2bc3, H2ac5-ps, ENSMUSG00000106595, ENSMUSG00000075029, BC005537, Aldh5a1, ENSMUSG00000086448, Gm11352, ENSMUSG00000082861, Gm23206,
Uqcrfs1, Gmds, ENSMUSG00000113965, Gm48073, Wrnip1, Serpinb1a, Serpinb9, Serpinb1b, Gm6093, Gm47916, Gm47065, Tubb2b, Psmg4, Gm47127, Gm47150, 1700011B04Rik, Gm48770, Fars2, Lyrm4, Gm48767, Gm18643, Gm47730, Gm29458, ENSMUSG00000100022, Gm47751,
Gm47754, ENSMUSG00000114828, Txndc5, Tmem14c, Smim13, Nedd9, Gm48570, Tmem170b, Phactr1, Sirt5, Mcur1, Dtnbp1, Gm47460, Atxn1, 5033430I15Rik, Rbm24, Gm47523, Nhlrc1, Tpmt, Kdm1b, Id4, A330033J07Rik, ENSMUSG00000097375, Gm37238, ENSMUSG00000095214,
Susd3, Fgd3, Ippk, Tes3-ps, Omd, Ogn, Fbxw17, Gm47554, S1pr3, Cks2, Sema4d, Gadd45g, Nfil3, Gm48623, 4833439L19Rik, Cltb, Rnf44, Tspan17, Gm31188, Nsd1, Gm47816, Prelid1, Lman2, Dbn1, Dok3,
Fam193b, B4galt7, Caml, Ddx46, B230219D22Rik, Macroh2a1, Smad5, Idnk, Gm48295, Gkap1, Mir6369, Naa35, Golm1, Gm49354, Gm48194, Gas1, Gm49393, Gm3325, Gm47585, Gm47602, ENSMUSG00000089854, Fancc, ENSMUSG00000102282, Ercc6l2, Zfp367,
Gm47513, Cdk20, ENSMUSG00000113696, Slc71a2, Gm47250, Gm28557, Zfp759, Rsl1, Zfp457, Zfp456, Gm28041, Zfp58, Zfp729b, Zfp729a, ENSMUSG00000114923, Zfp738, Ice1, D030007L05Rik, Irx1, Ndufs6, Mrpl36, Cep72, ENSMUSG00000090004, Gm8227, Zfp825,
Gm49763, Gm47467, Gm47469, Gm46430, Cast, ENSMUSG00000086743, Ell2, ENSMUSG00000114125, Glrx, Rhobtb3, Rfesd, Gm31219, Fam81b, Mctp1, ENSMUSG00000114256, Arb2a, ENSMUSG00000114554, 9330111N05Rik, Gm4211, Lysmd3, Polr3g, Mblac2, Mef2c, Ccnh, Hapln1,
ENSMUSG00000089940, Vcan, Tmem167, Xrcc4, Ssbp2, Acot12, 4833422C13Rik, Zcchc9, Fam151b, Mtx3, Gm4814, Homer1, Arsb, Gm47210, Gm47216, Gm15907, Lhfpl2, Ap3b1, Gm9776, Wdr41, Pde8b, Gm48730, Poc5, Cert1, Gm48133,
Hmgcr, Gm48575, Gcnt4, ENSMUSG00000114425, Gm5086, Ankra2, Utp15, Tnpo1, Map1b, Mccc2, Serf1, ENSMUSG00000097022, Smn1, Gtf2h2, Gm48596, Cdk7, Kdg4, Gm41043, Gm29341, Pik3r1, Gm47007, Mast4, Gm47849, Nln, Sgtb,
Trappc13, Trim23, Shld3, Ppwd1, Cenpk, AI197445, Depdc1b, ENSMUSG00000090358, Pde4d, Mir1904, Gm48534, ENSMUSG00000114307, Gm38397, Map3k1, Slc38a9, Mtrex, Dhx29, Ccno, Mir449c, Cdc20b, Pelo, Gm18759, Gm47892, Isl1, Parp8,
Fgf10, ENSMUSG00000086709, Nnt, ENSMUSG00000116207, Dnase1l3, Abhd6, Kctd6, ENSMUSG00000114532, Cfap20dc, 4930455B14Rik, Gm24578, Atxn7, Psmd6, Il3ra, Gm48860, Slc4a7, Oxsm, Gm47794, Ngly1, Nr1d2, Gm7084, Rpl15, Nkiras1, Gm22499, Ube2e2,
ENSMUSG00000114937, Dnajc9, Mrps16, Mss51, Ppp3cb, 1810062O18Rik, Synpo2l, Chchd1, ENSMUSG00000097577, Camk2g, Gm30108, Ap3m1, Adk, ENSMUSG00000114875, Kat6b, Dusp29, Dusp13b, Samd8, Vdac2, ENSMUSG00000114352, Dlg5, Gm47774, Gm26660, Gm32307, Ppif,
Zcchc24, 4933413J09Rik, Dennd6a, Appl1, Arhgef3, Cacna2d3, Lrtm1, Dcp1a, Tkt, Prkcd, Sfmbt1, Pbrm1, Gnl3, Nisch, Tnnc1, Bap1, Phf7, Capn7, Sh3bp5, Hacl1, Btd, Gm49387, Ankrd28, ENSMUSG00000088487, Galnt15,
Gm49084, Ncoa4, Gm49202, Bmpr1a, Gm17110, Wapl, ENSMUSG00000115007, Tspan14, ENSMUSG00000089901, Txndc16, Gpr137c, ENSMUSG00000115209, ENSMUSG00000115275, Gm49123, Gm49124, Ddhd1, Mir5131, 4933425B07Rik, Gm49319, Cdkn3, Gmfb, Cgrrf1, ENSMUSG00000061510, Samd4, ENSMUSG00000115100,
ENSMUSG00000115410, Gm18811, Gch1, Dlgap5, Gm48986, Ktn1, 4930538L07Rik, Gm49302, Gm6498, Ap5m1, Exoc5, Naa30, Ttc5, Tep1, Gm26782, Pip4p1, Gm49076, Zfp219, Gm49086, Supt16, ENSMUSG00000097533, Chd8, Gm43766, Tox4, Rab2b,
Trav13-2, Trav3-4, Trdj1, Trdd2, Traj34, Traj33, Traj32, Slc7a7, Mrpl52, ENSMUSG00000096030, Prmt5, Ajuba, Acin1, Ppp1r3e, Bcl2l2, Gm20521, Gm49130, Zfhx2, Gm23596, Dhrs4, Fitm1, Gm15932, Emc9, Irf9, Ipo4,
Tm9sf1, Gm49747, Gm25887, Nfatc4, Cpap, Zmym2, Gm8971, Cryl1, Xpo4, Lats2, Gm49361, Micu2, ENSMUSG00000097303, Fgf9, Shisa2, Spata13, Sacs, Sgcg, 1700109G14Rik, Dleu2, ENSMUSG00000097997, ENSMUSG00000098626, Gm37820, Mir6541, Gm17941,
Ctsb, Fdft1, Xkr6, Kif13b, Hmbox1, Ints9, Extl3, Nuggc, Ccdc25, Clu, Ptk2b, Trim35, 1700001G11Rik, ENSMUSG00000114618, Stmn4, Dpysl2, Gm5464, Bnip3l, Kctd9, Mir6950, Rhobtb2, Pdlim2, Sorbs3, Gm49417, Ppp3cc,
Gfra2, Fndc3a, Lpar6, Rb1, Nudt15, ENSMUSG00000115002, Snora31, Tsc22d1, 1700108F19Rik, Gm48968, Gm1587, Vwa8, Gm49016, Naa16, Kbtbd6, Elf1, Sugt1, Pcdh17, Gm4350, Diaph3, Gm49199, Pcdh9, Klhl1, Klf5, Klf12,
Cln5, Rbm26, 4930449E01Rik, Spry2, Gm48971, Gpr180, Gm49033, Dzip1, Farp1, Dock9, ENSMUSG00000115652, Tmtc4, Itgbl1, Selenop, Ghr, Rimoc1, Gm2093, C7, Ttc33, ENSMUSG00000087532, Dab2, Gm37310, Dnajc21, ENSMUSG00000115151, Rxfp3,
Adamts12, Npr3, Gm5144, Mtmr12, Myo10, Mir7212, Zfp622, Gm6330, Fbxl7, Otulin, Dap, Gm49214, Cmbl, Sema5a, Snhg18, Cpq, ENSMUSG00000089072, Laptm4b, Matn2, Stk3, Vps13b, Cox6c, Polr2k, Gm34150, Ankrd46,
Ywhaz, Zfp706, Gm26766, Gm15941, Gm35248, ENSMUSG00000115009, Azin1, Gm49077, Baalc, Cthrc1, Slc25a32, Dcaf13, Rims2, Gm49254, Oxr1, ENSMUSG00000097232, Gm24751, Eny2, Nudcd1, Trps1, Gm19303, ENSMUSG00000115563, Utp23, Rad21, Tnfrsf11b,
Deptor, Gm9920, Sntb1, Derl1, Ntaq1, Gm23475, Gm20712, Tmem65, Rnf139, Gm49356, Ndufb9, Tatdn1, Gm7691, Sqle, Washc5, Nsmce2, Gm48947, ENSMUSG00000116498, Gm37947, Myc, ENSMUSG00000098308, Gm49014, Cyrib, Gm25628, Adcy8,
Dnaaf11, Sla, Ccn4, ENSMUSG00000091412, St3gal1, Gm49422, Peg13, Trappc9, Ago2, Ptk2, Gm49066, Dennd3, ENSMUSG00000099958, Gpr20, Gm53029, Arc, Them6, Top1mt, Mafa, Zc3h3, Gsdmd, Zfp707, ENSMUSG00000116120, Sack1h, Scrib
